SAGA complex
Nakaseomyces glabratus CBS 138, Gene Ontology annotations

A SAGA-type histone acetyltransferase complex that deubiquitinates H2A and/or H2B. This complex is organized into several functional submodules: a structural core including the activator binding module and consisting of ADA1 or a homolog, members of the SPT and TAF protein families as well as promotor recruitment factor TRRAP/TRA1, a histone acetyltransferase (HAT) module consisting of GCN5/KAT2A or PCAF/KAT2B, ADA2, ADA3/NGG1, and SGF29 or homologues thereof, a histone deubiquitinase (DUB) module consisting of ATXN7/SGF73, ATXN7L3/SGF11, ENY2/SUS1 and USP22/UBP8 or homologues thereof, and in some taxa a splicing module consisting of SF3B3 and SF3B5 or homologues thereof (not in fungi). In budding yeast also contains Spt8 which distinguishes it from SAGA-like (SLIK) complex (GO:0046695).

Identifier: GO:0000124
Synonyms: Spt-Ada-Gcn5-acetyltransferase complex
Parent terms: is a SAGA-type complex; is a peptidase complex
Aspect: cellular component
Evidence codes: IEA electronic annotation

Genes annotated directly (2):
- CAGL0B04785g: part of, IEA
- CAGL0F07381g: part of, IEA
